# PMC5842026-mmc5.xlsx-HIC1 directTargets 72h-Gene Symbol HIC1

Organism: Homo sapiens
Source: Enrichr library Rummagene transcription factors
Set type: gene sets mined from supplementary tables of open-access papers
Resource: https://rummagene.com/

Genes (152):
ACP5, ADAM19, AFAP1L2, APOD, ASIC1, BATF, CAMK2D, CAPN2, CAVIN3, CCL20, CCR2, CCR5, CD70, CD80, CD83, CDH1, CDK5R1, CHD7, CIITA, CLNK, COL6A2, CPM, CPT1A, CSF2, CSF2RB,
CSGALNACT1, CTLA4, CTNNA1, CXCR3, CXCR6, CYP1B1, DAPK1, DUSP2, DUSP5, ECHDC3, EGR2, EGR3, EPDR1, EPOP, EPS8, ETV4, FBP1, FBXW11, FGFR1, FLVCR2, FOSL2, G0S2, GEM, GMPR, GNAI1,
GNG4, GPR171, GPR25, GPR68, GPR87, GRAP2, GSDMA, GSDME, GZMB, GZMH, HVCN1, ICOSLG, IFIT3, IFNG, IL23R, IL33R, IL4I1, INAVA, IQGAP2, IRF8, ITGAX, ITPKA, KIAA0513, KIF26B, KRT79,
LAG3, LAMB3, LAT, LRFN3, LRIG1, LTA, MAF, MBNL2, MCOLN2, ME3, MRC2, MT1X, MT2A, MTSS1, MYO1E, NAMPT, NEBL, NIBAN2, NR4A1, NR4A2, NRP2, NTRK1, NUAK2, OXCT2, PDCD1,
PDE4A, PDE9A, PDLIM1, PHLDA1, PLAT, PLEKHA7, PLIN2, PLS3, PLXNB2, PREX1, PTGER2, PTGIR, RAB31, RASAL1, RASGEF1B, RGCC, RNF213, RORC, RUMY1, RUMY2, RUMY3, RUMY4, SAMD11, SERPINB9, SHC4,
SIAH2, SLAMF7, SLC2A14, SLC2A3, SMAD3, SMG6, SMOX, SNX9, SPRY1, SPSB1, SRGN, STARD8, SYTL2, TGFBR3, THBS1, TIAM1, TIGIT, TMCC2, TNFRSF9, TNFSF10, TNFSF11, TNFSF4, TNIP3, TNS3, TRIB2,
ZC3H12C, ZMAT3

Study: PMC5842026
